Organism: Rattus norvegicus
Source: Rat Genome Database disease ontology annotations
Evidence codes: ISO sequence orthology

Genes annotated directly (2):
- Itga2b (integrin subunit alpha 2b): ISO from ClinVar PMID:25741868
- Itgb3 (integrin subunit beta 3): ISO from CTD PMID:2257303; ISO from ClinVar PMID:28370162

Further genes annotated to more specific terms (1):
- Itga2 (integrin subunit alpha 2)

Disease: Neonatal Alloimmune Thrombocytopenia
A condition in newborns caused by immunity of the mother to PLATELET ALLOANTIGENS on the fetal platelets. The PLATELETS, coated with maternal ANTIBODIES, are destroyed and removed by the fetal MONONUCLEAR PHAGOCYTE SYSTEM. Affected infants may have INTRACRANIAL HEMORRHAGES.
Identifier: DOID:9003340
Synonyms: FETAL AND NEONATAL ALLOIMMUNE THROMBOCYTOPENIA; NAIT; Neonatal Alloimmune Thrombocytopenias; Neonatal Thrombocytopenia; Neonatal Thrombocytopenias
Parent terms: is a thrombocytopenia due to platelet alloimmunization; is a Infant, Newborn, Diseases
Child terms with annotated genes: Fetomaternal alloimmune thrombocytopenia 3 (1); Fetomaternal alloimmune thrombocytopenia 2 (1); Fetomaternal alloimmune thrombocytopenia 1 (1)
